# methionyl-initiator methionine tRNA binding

Organism: Sus scrofa
Source: Gene Ontology annotations
Aspect: molecular function
Evidence codes: ISS sequence or structural similarity

Binding to methionine-initiator methionine tRNA.

Genes annotated directly (1):
- EIF2S3 (eukaryotic translation initiation factor 2 subunit gamma): enables, ISS

Identifier: GO:1990856
Parent terms: is a tRNA binding
